metaphyseal dysplasia-maxillary hypoplasia-brachydactyly syndrome
Caenorhabditis elegans, Alliance of Genome Resources disease annotations

An osteochondrodysplasia characterized by metaphyseal flaring of long bones, enlargement of the medial halves of the clavicles, maxillary hypoplasia, variable brachydactyly, and dystrophic teeth that has material basis in heterozygous duplication of the RUNX2 gene on chromosome 6p21.1.

Identifier: DOID:0111513
Synonyms: MDMHB; METAPHYSEAL DYSPLASIA AND MAXILLARY HYPOPLASIA WITH OR WITHOUT BRACHYDACTYLY; metaphyseal dysplasia, maxillary hypoplasia, brachydactyly; metaphyseal dysplasia with maxillary hypoplasia and brachydactyly; metaphyseal dysplasia with maxillary hypoplasia with or without brachydactyly
Parent terms: is a brachydactyly; is a autosomal dominant disease; is a osteochondrodysplasia; is a Facies
Evidence codes: IEA electronic annotation

Associated genes (1):
- rnt-1 (Runt-related transcription factor rnt-1): implicated via orthology, IEA based on RUNX2 (Hsa)
